Gene list: H3K4me1 megakaryocyte mm9
Species: Mus musculus
Database: Enrichr library ENCODE Histone Modifications 2015
Set type: genes marked by a histone modification in a cell type, from ChIP-seq
Resource: http://genome.ucsc.edu/ENCODE/downloads.html

Genes (2504):
1500004A13Rik, 1500012K07Rik, 1600029I14Rik, 1700003M07Rik, 1700006H21Rik, 1700009J07Rik, 1700016G22Rik, 1700016H13Rik, 1700020M21Rik, 1700022H16Rik, 1700024G13Rik, 1700026D11Rik, 1700028I16Rik, 1700028K03Rik, 1700042O10Rik, 1700045H11Rik, 1700047G03Rik, 1700051A21Rik, 1700063O14Rik, 1700065J18Rik, 1700086O06Rik, 1700113A16Rik, 1700120K04Rik, 1700125G02Rik, 1700125G22Rik,
1810030O07Rik, 2010010A06Rik, 2010204K13Rik, 2310002D06Rik, 2310005A03Rik, 2310034O05Rik, 2310057M21Rik, 2310069B03Rik, 2310069G16Rik, 2410004I01Rik, 2410017I17Rik, 2410124H12Rik, 2610016A17Rik, 2610028E06Rik, 2610507I01Rik, 2810405F15Rik, 2810429I04Rik, 2810442N19Rik, 2810459M11Rik, 2900005J15Rik, 4833412C05Rik, 4921504E06Rik, 4930412B13Rik, 4930412C18Rik, 4930417O22Rik,
4930430J02Rik, 4930433N12Rik, 4930444P10Rik, 4930467K11Rik, 4930509K18Rik, 4930520O04Rik, 4930524B15Rik, 4930524O05Rik, 4930563E18Rik, 4930563E22Rik, 4930570G19Rik, 4931419H13Rik, 4931440P22Rik, 4933401D09Rik, 4933417D19Rik, 4933431E20Rik, 4933432I03Rik, 4933436E23Rik, 5031425F14Rik, 5430437J10Rik, 5730409E04Rik, 5730522E02Rik, 5930403L14Rik, 9130015A21Rik, 9130019P16Rik,
9330175E14Rik, 9330182O14Rik, 9430037G07Rik, 9530036O11Rik, 9530051G07Rik, 9530080O11Rik, A230108P19Rik, A330040F15Rik, A430088P11Rik, A430093F15Rik, A4galt, A530016L24Rik, A530088E08Rik, A730056A06Rik, A830018L16Rik, A930003O13Rik, A930004D18Rik, A930012L18Rik, AA387883, AA414768, AA415398, AA474331, Aard, Aarsd1, Abat,
Abca1, Abca5, Abcc2, Abcc3, Abcc8, Abcc9, Abcd2, Abcd3, Abcf1, Abcg3, Abcg4, Abhd12b, Abhd3, Abhd6, Ablim3, Abracl, Acaa1b, Acaa2, Acad8, Acap1, Ace, Acer1, Acot1, Acot12, Acot2,
Acot5, Acot6, Acp5, Acp7, Acsbg1, Actl6b, Actn2, Acvr1c, Acvr2a, Acyp2, Adam15, Adam23, Adam3, Adamts12, Adamts15, Adamts16, Adamts19, Adamts20, Adamts4, Adamts7, Adamtsl5, Adck2, Adck5, Adcy5, Adcyap1r1,
Adgre4, Adgrg2, Adgrg6, Adgrg7, Adgrl4, Adgrv1, Adhfe1, Adra1b, Adra1d, Adrb2, Aebp1, AF529169, Aff2, Afmid, Agbl2, Agbl4, Ago4, Ahr, AI317395, AI462493, AI464131, AI506816, AI606473, AI836003, Aifm2,
Aire, AK129341, Ak5, Akap12, Akr1b8, Alas2, Aldh1a1, Aldh1a7, Aldh1b1, Aldh1l1, Aldh5a1, Aldoc, Alk, Alkal1, Alkal2, Alms1-ps2, Alox12b, Alox15, Alox5, Alpl, Als2, Amer3, Amotl1, Amph, Amz1,
Angpt4, Angptl2, Ank1, Ankle1, Ankmy1, Ankrd26, Ankrd29, Ankrd45, Ankrd53, Ankrd55, Ankrd60, Ankrd66, Anks1b, Anks6, Ano1, Ano3, Antxr1, Aoah, Dao, Ap1g2, Apba3, Apbb1ip, Apbb2, Apbb3, Apcdd1,
Aplp2, Apoa4, Apol10b, Apol7d, Aqp1, Ar, Areg, Arf3, Arfgef3, Arhgap26, Arhgap27, Arhgap27os3, Arhgap28, Arhgap42, Arhgap8, Arhgef10, Arhgef11, Arhgef16, Arhgef28, Arhgef7, Arid3c, Arl2bp, Arl6, Armc2, Armc9,
Armh4, Arnt2, Arrdc1, Arrdc4, Art3, Arxes1, Arxes2, As3mt, Asb10, Asb13, Asb17os, Ascl5, Bnc1, Aspa, Asphd1, Aspm, Ate1, Atf7ip2, Atg14, Atoh1, Atoh7, Atp10a, Atp10d, Atp11a, Atp12a,
Atp2b3, Atp6v0d2, Atp6v0e2, Atp6v1c2, Atp8a2, Atp8b4, Atp8b5, Atrnl1, Rad54l, Atxn10, AU040972, AW112010, B130024G19Rik, B230216N24Rik, B3galnt1, B4galnt3, B4galt4, B9d1, Babam1, Baiap2l1, Baiap3, Bambi-ps1, Banf2, Basp1, Batf2,
Batf3, Bbs1, Bbs7, BC017612, BC023829, BC030476, BC035044, BC037032, BC049715, BC051142, BC052040, BC061194, BC089491, Bcam, Bcar3, Bcas3os2, Bcl2l15, Bcl7c, Bdkrb2, Bean1, Bend5, Bend7, Best1, Bex4, Bfsp1,
Bgn, Bhlha9, Bhlhb9, Bicc1, Bicdl1, Birc7, Bloc1s2, Bmal1, Bmp1, Bmper, Bmpr1a, Bnc2, Boll, Bpi, Bpifc, Bpnt1, Brinp2, Bsn, Btbd17, Btnl2, Btnl9, C1ql3, C1qtnf12, C1qtnf2, C1qtnf5,
C1qtnf6, C1ra, C1rb, C1s2, C5ar2, C77370, C920006O11Rik, Ca13, Ca14, Cabcoco1, Cabp7, Cabyr, Cacfd1, Cacna1a, Cacna1g, Cacna1h, Cacna2d1, Cacnb4, Cacng4, Cacng5, Cadm4, Cadps2, Calb1, Calcb, Calcrl,
Calhm5, Calhm6, Calml3, Camk2d, Camk2n1, Camk2n2, Camsap2, Card10, Card11, Card6, Cartpt, Casp12, Casp9, Cast, Castor2, Catsperz, Cavin3, Cblc, Cbr4, Cc2d1b, Cc2d2a, Ccbe1, Ccdc141, Ccdc149, Ccdc17,
Ccdc171, Ccdc180, Ccdc182, Ccdc3, Ccdc38, Ccdc39, Ccdc40, Ccdc66, Ccdc71l, Ccdc80, Ccdc87, Ccl22, Ccl4, Ccl6, Ccn4, Ccna1, Ccnb2, Ccndbp1, Ccr7, Ccs, Ccser1, Cd109, Cd1d1, Cd200, Cd200r3,
Cd24a, Cd28, Cd2ap, Cd300e, Cd300ld, Cd300ld3, Cd300lg, Cd302, Cd33, Cd3g, Cd40, Cd5, Cd7, Cd70, Cd72, Cd84, Cdc14b, Cdh18, Cdh2, Cdh3, Cdh4, Cdk20, Cdk5rap1, Cdkl1, Cdkl2,
Cdkn1c, Cdkn2b, Cdkn2c, Ceacam-ps1, Cebpa, Cecr2, Cela3b, Celf6, Celsr1, Cenpi, Cenpv, Cep164, Cep290, Cep55, Cerkl, Cerox1, Ces2e, Ces2g, Cfap100, Cfap144, Cfap161, Cfap299, Cfap43, Cfap52, Cfap69,
Cfap74, Cfd, Cftr, Cgn, Cgnl1, Chchd2l2, Chdh, Chek1, Chga, Chka, Chmp4c, Chn1, Chodl, Chp2, Chrd, Chrm1, Chrna4, Chrna7, Chrnb1, Chrnb2, Chst13, Chst14, Chst5, Chsy3, Chtf18,
Cib2, Cimap1b, Cimap3, Cimip5, Ckap2, Ckap4, Ckmt1, Cldn1, Cldn10, Cldn11, Cldn23, Clec2d, Clec2e, Clec2m, Clec4f, Clgn, Clhc1, Clic5, Clmn, Cln3, Clptm1l, Clrn2, Clstn1, Clybl, Cmklr1,
Cmtm8, Cnksr2, Cnot11, Cnpy2, Cnrip1, Cntrl, Cobl, Cobll1, Col25a1, Col4a3, Col4a4, Col5a1, Col5a3, Col6a1, Col6a2, Col7a1, Col8a1, Col9a2, Commd10, Comtd1, Copz2, Coq8a, Coq8b, Corin, Cox16,
Cox19, Cox4i2, Cox6b1, Coxfa4l3, Cpe, Cplane1, Cplx1, Cplx3, Cpm, Cpne8, Cpsf4l, Cpxm1, Cpz, Creb3l3, Creb5, Crhr1, Crip3, Crispld2, Crmp1, Crppa, Crtac1, Crygn, Cryl1, Cs, Csf2,
Csf3, Cstpp1, Ctbs, Ctdsp1, Scp2, Cthrc1, Ctnna2, Ctsl, Cttnbp2, Ctxn1, Ctxn2, Cul4b, Cul7, Cutal, Cwh43, Cxcl1, Cxcl11, Cxcl12, Cxcl9, Cxcr4, Cyb5r1, Cyb5r2, Cybrd1, CYHR1, Cpn1,
Cyp1a1, Cyp2d22, Cyp2j6, Cyp2r1, Cyp2u1, Cyp4f13, Cyp4f16, Cyp4f17, Cyp4f37, Cyp4v3, Cyp7b1, Cysltr1, Cystm1, D030040B21Rik, D130043K22Rik, D430041D05Rik, D5Ertd605e, D630003M21Rik, D630023F18Rik, D630039A03Rik, D630045J12Rik, D730045A05Rik, D7Ertd143e, D930007P13Rik, D930020B18Rik,
Dab1, Dach2, Dact2, Dagla, DBC1, Dcbld1, Dcdc2a, Dchs1, Dclk3, Dcst1, Ddah1, Ddit4l, Deaf1, DEAR1, Decr1, Cr2, Dele1, Dennd10, Dennd2c, Derl3, Dgkb, Dgkh, Dgki, Dhrs4, Dhrs7,
Dhrs9, Dio1, Dio2, Dipk1c, Dipk2b, Diras1, Disp2, Dleu7, Dlg3, Dlgap2, Dlgap3, Dmc1, Dmrt2, Dmrt3, Dmtn, Dnaaf3, Dnaaf6, Dnah7a, Dnah7b, Dnai3, Dnaja4, Dnajc12, Dnajc18, Dnajc6, Dnph1,
Dock3, Dock9, Dok6, Dpp10, Dpy19l2, Dpyd, Dpysl3, Dpysl5, Dram1, Drc1, Drc11, Drc4, Drc5, Drd1, Dscam, Dscaml1, Dsel, Dsg2, Dus1l, Dusp15, Dusp19, Dusp22, Dusp6, Dydc1, Dync2h1,
Dync2i1, Dync2li1, Dynlrb2, Dynlt4, Dzip1, E030044B06Rik, E130008D07Rik, E130018N17Rik, E130215H24Rik, Ebf1, Ebp, Ecel1, Echdc3, Ecsit, Ect2, Edar, Edaradd, Edn1, Edn3, Eef1akmt2, Efcab10, Efhc1, Egf, Egfem1, Lbp,
Eid1, Eid3, Eif3l, Eif4e, Elavl4, Eldr, Elovl2, Elovl3, Elovl6, Elp2, Emb, Emc10, Emcn, Eml2, Emp2, Enho, Eno4, Enox1, Enpp2, Enthd1, Entpd2, Eogt, Eomes, Epb42, Epcip,
Epha10, Epha3, Epha4, Epha8, Ephb2, Ephb3, Ephx3, Epn2, Erap1, Erbb3, Erc2, Ereg, Ergic1, Ergic3, Erlin1, Ero1b, Errfi1, Espl1, Espn, Espnl, Esr2, Esrp1, Esyt1, Ets2, Etv4,
Eva1c, Evl, Exph5, Eya4, Fa2h, Faah, Fabp3, Fabp5, Fam110b, Fam114a1, Fam124a, Fam124b, Fam131c, Fam135a, Fam151a, Fam163b, Fam167a, Fam184b, Fam187b, Fam209, Fam20a, Fam20c, Fam228b, Fam237b, Fam246a, Fam78b,
Fam81a, Fam89a, Fam89b, Far2, Farp2, Fas, Fbln1, Fbln2, Fbln5, Fbxl15, Fbxl16, Fbxl21, Fbxl7, Fbxl8, Fbxo16, Fbxo17, Fbxo24, Fbxo4, Fbxo41, Fbxo48, Fbxw5, Fbxw8, Fcgr4, Fcgrt, Fcnb,
Fcrl2, Fcrlb, Fer, Ferd3l, Fermt1, Fermt2, Fev, Fgd1, Fgf12, Fgf13, Fgf16, Fgf2, Fgf4, Fgf5, Fgfr4, Fgfrl1, Fgl2, Fhdc1, Fhit, Fhl2, Fhod3, Fign, Fjx1, Flt3, Flvcr1,
Flvcr2, Flywch2, Fmn1, Fmnl2, Fmnl3, Fmo5, Fn1, Fndc3b, Fndc8, Fosl1, Foxe1, Foxf2, Foxi3, Foxj1, Foxo6, Foxp3, Foxq1, Fra10ac1, Frmd3, Frmd5, Frrs1, Frzb, Fsd1l, Fsip1, Fst,
Fstl1, Fstl5, Ftcd, Ftx, Fubp3, Fundc2b, Fxyd1, Fxyd6, Fxyd7, Rufy3, Fzd10, Fzd2, Fzd4, Fzd6, Fzd8, Fzd9, G0s2, Gabbr1, Gabra2, Gabrd, Gabrq, Gad2, Galnt3, Galnt9, Ganab,
Gapdhs, Garem1, Garin1a, Gas2, Gata3un, Gatd3a, Gatm, Gbgt1, Gbp7, Gbx1, Gcgr, Gdap1l1, Rgs16, Gdpd1, Gfer, Gfpt2, Ggh, Ggnbp1, Ghr, Gimap7, Gins3, Gja3, Gjb2, Gjb3, Gjd2,
Gjd2os, Gk5, Glb1l2, Gldc, Gli3, Glis1, Glrb, Gls2, Glt1d1, Glt28d2, Glyctk, Gm10033, Gm10190, Gm10406, Gm10445, Gm10556, Gm10731, Gm10825, Gm11837, Gm11992, Gm12503, Gm12522, Gm13034, Gm14207, Gm15987,
Gm1604b, Gm16386, Gm16793, Gm16853, Gm17769, Gm19345, Gm19619, Gm2011, Gm20554, Gm20597, Gm2061, Gm20735, Gm266, Gm3558, Gm3604, Gm3696, Gm3716, Gm4278, Gm4566, Gm5134, Gm53, Gm5577, Gm5779, Gm5833, Gm6034,
Gm6213, Gm6578, Gm6994, Gm826, Gm9899, Gmip, Gnai1, Gnas, Gnb3, Gne, Gng13, Gng4, Gng7, Gnpda1, Golga1, Got1l1, Gpam, Gpat3, Gpatch1, Gpatch4, Gpbar1, Gpc1, Gpc5, Gpr135, Gpr137b,
Gpr137b-ps, Gpr141, Gpr156, Gpr165, Gpr176, Gpr180, Gpr22, Gpr27, Gpr35, Gpr37, Gpr39, Gpr6, Gpr75, Gprc5b, Gprin1, Gprin3, Gramd2b, Grb10, Grb14, Greb1, Greb1l, Grem2, Gria2, Gria4, Grid2,
Grik2, Grik4, Grin1os, Grip1, Grip2, Grm3, Grm5, Gsta5, Gstm1, Gstm3, Gstm5, Gstm7, Gstt1, Gsx2, Gtf2h4, Gtf3a, Ngb, Gtpbp8, Gtsf1, Gucy1a2, Gulo, Gulp1, Gxylt2, Gypa, Gzmc,
H1f10, H1f9, H2-Ab1, H2-Q10, H2-Q2, H2-Q4, H2-Q6, H2-Q7, H2-Q8, H2-Q9, H2-T10, H2-T24, H2-T3, H2ac1, H2bc1, H2bc27, H3c11, H4c12, Habp4, Hadh, Hars1, Hars2, Has2, Haus4, Hbb-bh2,
Hbq1b, Hcar1, Hcar2, Hck, Hcn2, Hcn4, Hcrtr1, Hdac7, Heatr1, Heatr9, Hebp2, Helq, Herc6, Hey1, Hey2, Heyl, Hhip, Hmgcs2, Hmgn1, Hmx2, Hmx3, Hnf4g, Hoatz, Homer2, Hoxa10,
Hoxa11, Hoxa9, Hoxc10, Hoxc13, Hoxd1, Hoxd11, Hoxd13, Hoxd3, Hpcal4, Hps1, Hrh1, Hrh4, Hs3st2, Hs3st6, Hs6st3, Hsd17b11, Hsd17b4, Hsf2, Hspa12a, Hspbap1, Htr1f, Htr6, Htr7, Htra1, Hunk,
Hus1b, Hykk, Ica1l, Icam1, Icos, Icosl, Ier5, Ifi27, Ifi27l2a, Ifi30, Ifit1bl1, Ifit1bl2, Ifit3, Ifna13, Ifna14, Ifna4, Ifna5, Ifnlr1, Ift43, Ift54, Ift56, Ift70b, Ift74, Ift81, Ift88,
Igdcc3, Igdcc4, Igf2bp1, Igf2os, Igfbp3, Iglon5, Igsf10, Igsf11, Ikzf3, Ikzf4, Il13ra1, Il17d, Il17rb, Il17re, Il18bp, Il18r1, Il18rap, Il1rl2, Il20rb, Il6ra, Il7, Il7r, Ildr2, Inava, Insc,
Iqcb1, Iqsec3, Iqub, Irgq, Irs4, Isl1, Islr, Ism1, Isoc2a, Itga1, Itga11, Itgb3bp, Itgb8, Itpka, Izumo1, Jagn1, Jakmip3, Jam3, Jaml, Jhy, Jph3, Kank1, Kank4, Kantr, Katnal2,
Kazn, Kbtbd12, Kbtbd7, Kcna2, Kcna4, Kcnab2, Kcnc2, Kcnc4, Kcnh1, Kcnh2, Kcnip2, Kcnip3, Kcnj1, Kcnj10, Kcnj12, Kcnj2, Kcnj8, Kcnk10, Kcnk12, Kcnk15, Kcnma1, Kcnn3, Kcnq3, Kcnq4, Kcnq5,
Kcnrg, Kcns1, Kctd16, Kctd17, Kctd19, Kdf1, Khdrbs2, Khdrbs3, Kif19a, Kif21a, Kif26b, Kif6, Kif9, Kifap3, Kirrel1, Kirrel3, Kis2, Klc3, Klf15, Klf2, Klhdc9, Klhl14, Klhl18, Klhl38, Klk1,
Klra1, Klrd1, Knstrn, Kptn, Krabd3, Krt18, Krt222, Krtap10-24, Krtap10-31, Krtap10-4, Krtap12-1, Krtap12-22, Ksr2, Kyat1, L1cam, L3mbtl1, Lactbl1, Lama4, Lamb2, Lamc2, Lamc3, Lancl3, Larp4, Lats2, Lca5,
Lca5l, Lclat1, Ldb3, Ldhb, Ldhc, Ldlr, Lekr1, Lenep, Leng9, Lgals8, Lgi1, Lgr6, Lhfpl1, Lhfpl5, Lhx4, Lhx9, Lima1, Lingo2, Lipt2, Llgl2, Lmbr1, Lmo1, LOC100504608, LOC100861615, LOC666331,
Loxl1, Loxl2, Lpar1, Lpar2, Lpar3, Lpar5, Lpcat2, Lpin3, Lppos, Lpxn, Lrat, Lrguk, Lrif1, Lrig1, Lrig3, Lrp2, Lrp3, Lrp4, Lrrc36, Lrrc49, Lrrc61, Lrrc63, Lrrc8c, Lrrcc1, Lrriq1,
Lrrk2, Lrrn4cl, Lrrtm3, Lrtm2, Lsmem1, Ltf, Luzp1, Lxn, Ly75, Ly9, Ly96, Lypd6, Lyrm7, Lysmd2, Lysmd4, Mab21l3, Maged2, Magee1, Magee2, Mageh1, Magel2, Magi2, Mamdc2, Mamdc4, Mansc1,
Map2, Map3k9, Map4, Map4k3, Map6d1, Mapk7, Mapk8ip2, Mapkbp1, Mapre3, Marchf11, Marchf3, Marchf4, Marcks, Mark1, Marveld2, Marveld3, Matn2, Mb21d2, Mboat1, Lpcat4, Mboat4, Mc2r, Mcat, Mcc, Mcidas,
Mcm10, Mcpt1, Mcub, Mdga1, Me3, Med24, Megf8, Megf9, Mei1, Mei4, Meiob, Meltf, Mertk, Hgf, Met, Mettl17, Mettl21a, Mettl24, Mettl5, Mfrp, Mfsd8, Mgat5b, Mia2, Mical2, Miga1, Mindy4,
Mir1192, Mir1199, Mir128-2, Mir150, Mir181b-1, Mir187, Mir1901, Mir1907, Mir1929, Mir1968, Mir203, Mir25, Mir290a, Mir291a, Mir29a, Mir301, Mir3081, Mir3095, MIR3096B, Mir31, Mir343, Mir34b, Mir351, Mir375, Mir3971,
Mir449a, Mir449b, Mir5107, Mir5126, Mir615, Mir688, Mir694, Mir695, Mir697, Mir698, Mir7-2, Mir713, Mir761, Mir762, Mir9-2, Mir93, Mir99ahg, Mirt2, Mixl1, Mks1, Mkx, Mlf1, Mlph, Mmd2, Mme,
Mmp15, Mmp16, Mmp24, Mmp25, Mnd1, Mocos, Mogat2, Morn4, Mospd4, Moxd1, Mpdz, Mpo, Mpp3, Mpv17l, Mpzl3, Mras, Mrc2, Mroh1, Mroh5, Mrpl11, Mrpl36, Mrpl55, Mrps18c, Mrps31, Ms4a6d,
Msrb2, Mst1r, Msx1, Mt3, Mtcl1, Mtcl3, Mtfr1, Mtif3, Mtmr7, Mtnr1a, Mtus1, Mtus2, Muc6, Mutyh, Mxd3, Mxra7, Mycbpap, Mycl, Myh10, Myh14, Mylk2, Myo1b, Myo1c, Myo1d, Myo1f,
Myo1g, Myo1h, Myo5b, Myom1, Myrip, Myzap, N28178, Naaa, Naip2, Nanos2, Naprt, Nasp, Nat8f4, Natd1, Nccrp1, Nckipsd, Ncmap, Ncs1, Ndc80, Ndrg2, Ndufa1, Ndufa5, Nebl, Necab1, Necab2,
Nectin3, Nefl, Nefm, Negr1, Neil2, Nek6, Nenf, Neo1, Nes, Neto1, Neu1, Neurl1a, Neurl1b, Neurod1, Neurod4, Neurog1, Nfatc4, Nhs, Nhsl1, Nid2, Nipal1, Nipal2, Nipal4, Nkain4, Nkapl,
Nkd1, Nkd2, Nkx6-1, Nlrc4, Nmbr, Nme2, Nme3, Nmu, Nod1, Nog, Nova1, Nox4, Noxo1, Npdc1, Nphs2, Nppb, Npsr1, Npw, Npy2r, Npy4r, Nr1h3, Nr1i2, Nrg2, Nrg3, Nrg4,
Nrip3, Nrp2, Nrsn1, Nsg1, Nt5c1a, Nt5c2, Nt5c3b, Nt5el, Ntf3, Ntf5, Nthl1, Ntng1, Ntrk1, Ntrn4it1, Ntsr1, Nuak1, Nucb2, Nup62cl, Nupr2, Nxnl2, Nxpe2, Nxph1, Nxph2, Nxph3, Oas1a,
Oas3, Oasl2, Ocln, Olfm3, Olfml2a, Olfml2b, Olig2, Olr1, Ooep, Opcml, Oprl1, Or10h28, Or10k2, Or2at4, Or2i1, Or2y1e, Or2z9, Or4c3, Or52n4, Or52w1, Or6b2b, Or9s13, Osbpl6, Oscp1, Osr1,
Otop2, Otud1, Otud7a, Otx2os1, Oxct2b, Oxtr, P2rx3, P2rx4, P2ry2, P4ha2, P4ha3, Padi1, Padi6, Pak3, Papln, Papss2, Paqr5, Paqr6, Paqr9, Pard3, Parva, Patj, Pbx4, Pcbp3, Pcdh19,
Pcdh9, Pcdhac1, Pcdhac2, Pcdhb1, Pcdhga5, Pcdhgb5, Pcdhgb8, Pced1b, Pclo, Pcnx2, Pcolce2, Pcsk6, Pcx, Pde1a, Pde4a, Pde4c, Pde4dip, Pde6a, Pdk2, Pdk4, Pdlim4, Pdxk-ps, Pex11a, Pex11b, Pex11g,
Pex5l, Pfn4, Pgap2, Pgcka1, Pgd, Pggt1b, Pgm3, Pgm5, Pgpep1l, Phactr3, Phax, Phf11d, Phf19, Phldb1, Phldb2, Phox2a, Phyhipl, Pick1, Pigb, Pigbos1, Pigu, Pigyl, Pigz, Pik3c2a, Pik3r5,
Pilrb1, Pilrb2, Pink1, Pipox, Pir, Pira2, Pisd, Pitx2, Pitx3, Pkd1l2, Pkdcc, Pkdrej, Pkhd1l1, Pkia, Pklr, Pkmyt1, Pkn3, Pkp1, Pla2g12b, Pla2g1b, Pla2g2c, Pla2g4f, Pla2g5, Pla2g7, Pla2r1,
Plaat5, Plagl1, Platr8, Plaur, Plb1, Plbd1, Plcl1, Pld1, Pld2, Pld4, Plekha8, Plekhd1, Plekhf1, Plekhg1, Plekhh1, Plekhh2, Plekhm3, Plpp1, Plppr1, Plppr5, Plxna1, Ccn3, Plxnb3, Pm20d1, Pmaip1, Pmel,
Pmepa1, Pmf1, Pmis2, Pnma2, Podn, Podxl2, Polr1e, Polr1h, Polr1has, Polr3k, Porcn, Pou2af3, Pou2f3, Pou4f2, Ppara, Ppfibp2, Ppm1e, Ppm1f, Ppp1r36, Ppp1r3c, Ppp1r42, Ppp1r9a, Ppp3r2, Ppp4r4, Prdm1,
Prdm14, Prdm8, Prdm9, Prelid3a, Prg2, Prickle2, Prickle3, Prkag2, Prkcb, Prkch, Prkcz, Prkd1, Prkd3, Prmt3, Prnd, Prok2, Prr15, Prr16, Prrc1, Prrt3, Prrt4, Prss16, Prss23, Prss33, Prss35,
Prss41, Prss50, Psd3, Psg16, Psors1c2, Psrc1, Ptf1a, Ptgdr2, Ptges2, Ptgfrn, Ptgis, Pth2r, Pthlh, Ptpdc1, Ptpmt1, Ptpn13, Ptprb, Ptprd, Ptprm, Ptprn2, Ptprr, Ptprz1, Purg, Pxmp2, Pxylp1,
Pygb, Pygo1, Pyroxd2, Qng1, Qprt, Qrfpr, Qser1, Qtrt1, Rab11fip2, Rab33a, Rab39a, Rab3b, Rab40b, Rab6b, Rab9b, Rad51ap2, Rad54b, Radil, Raet1a, Raet1b, Raet1c, Raet1d, Rag1, Ramp2, Rap1gap,
Rap1gap2, Rapgef2, Rapgef4, Rasd2, Rasef, Rasgef1a, Rasgrp1, Rasgrp4, Rasip1, Rasl11a, Rasl12, Rasl2-9, Rassf5, Rassf6, Rbak, Rbakdn, Rbfox2, Rbm19, Rbm46, Rbm46os, Rbpj, Rbpms, Rcn1, Rcan2, Rcbtb1,
Rce1, Rcvrn, Rdx, Reck, Reep1, Rell1, Rem1, Renbp, Reps2, Retreg1, Rfc5, Rflna, Rftn2, Rfx2, Rfx5, Rfx6, Rgma, Rgmb, Rgs6, Rgs7, Rgs7bp, Rhbg, Rhcg, Rhot1, Rhou,
Rhpn1, Ric3, Rimkla, Rimklb, Rims1, Rims2, Ripk3, Ripply2, Ripply3, Rnase11, Rnf113a1, Rnf135, Rnf182, Rnf183, Rnf227, Rnf43, Rnf7, Robo4, Rpp25, Rps24, Rps6ka2, Rras2, Rsad1, Rsph4a, Rtel1,
Rtl4, Rtl5, Rtl6, Rtl8b, Rtl8c, Rtp4, Rundc3b, Runx2, Rwdd2a, Rxra, Rxrg, Rxylt1, Ryr1, S100a1, S100a13, S100a5, Sacs, Sall3, Sardh, Satb1, Sds, Sbf2, Sccpdh, Scd2, Scg5,
Scgb1a1, Scgn, Scimp, Scn3b, Scn8a, Scn9a, Scnn1b, Scnn1g, Scpep1, Scpep1os, Scrt2, Scube1, Scube2, Scube3, Sdc2, Sdc3, Sdk1, Sebox, Sec14l2, Sec24d, Sel1l2, Sel1l3, Selenbp2, Selenop, Sema3c,
Sema5b, Septin12, Septin9, Serpinb6d, Serpinb6e, Serpinb9g, Sertad4b, Sesn3, Sestd1, Setbp1, Aig1, Sf3b6, Sfmbt1, Sfrp1, Sfrp5, Sfxn4, Sfxn5, Sgcd, Sgk1, Sgk2, Sgk3, Sgsm1, Sh2d1b2, Sh3bgr, Sh3bp4,
Sh3bp5, Sh3gl2, Sh3pxd2a, Sh3rf3, Shbg, Shc3, She, Shisa4, Shisa6, Shisa9, Shkbp1, Shq1, Shroom1, Shroom3, Siglece, Siglecg, Six2, Skor1, Slamf8, Slamf9, Slc10a1, Slc13a5, Slc15a3, Slc16a11, Slc16a12,
Slc16a4, Slc16a9, Slc19a3, Slc1a2, Slc1a3, Slc1a6, Slc22a15, Slc24a4, Slc25a13, Slc25a26, Slc25a27, Slc25a39, Slc25a48, Slc26a7, Slc29a1, Slc29a2, Slc29a4, Slc2a10, Slc2a13, Slc2a4, Slc30a4, Slc34a1, Slc35a4, Slc35d2, Slc35e3,
Slc35f3, Slc37a2, Slc38a11, Sat2, Slc39a14, Slc39a5, Slc39a6, Slc40a1, Slc44a3, Slc46a1, Slc47a1, Slc4a11, Slc4a8, Slc5a8, Slc60a2-ps1, Slc67a1, Slc6a13, Slc6a17, Slc6a20a, Slc6a3, Slc6a7, Slc7a2, Slc7a7, Slc9a2, Slc9a3,
Slc9b2, Slco1a6, Slco4c1, Slfn14, Slfn9, Slit1, Slx4, Smco2, Smco3, Smim10l1, Smim11, Smim26, Smoc1, Smpdl3b, Snai2, Snap91, Sncb, Snora26, Snora28, Snora5c, Snora69, Snora74a, Snord1c, Snord22, Snord34,
Snord35a, Snord47, Snord52, Snord53, Snord87, Snord89, Snord91a, Snord93, Snord99, Sntg2, Snx24, Snx31, Acat2, Sorcs1, Sowahc, Sowahd, Sox11, Sox1ot, Sox2, Sox30, Sox5, Sox8, Sox9, Spa17, Spaca7b,
Spag1, Spag6, Spata21, Spata3, Spata32, Spata4, Spata7, Spats2, Spats2l, Spdya, Spink2, Spmap2l, Spmip11, Spmip4, Spmip7, Spryd4, Spsb1, Spsb4, Sqor, Srcin1, Srgap1, Srprb, Ssc4d, Ssh3, Sstr4,
Sstr5, St3gal3, St6gal2, St6galnac2, St6galnac4, St7, St8sia1, St8sia2, St8sia5, St8sia6, Stac3, Stard13, Stbd1, Stk32b, Stk33, Stk39, Stmnd1, Stpg2, Strip2, Stx1b, Stxbp5l, Stxbp6, Sult1a1, Sult4a1, Sult5a1,
Sumf1, Sun3, Sv2c, Svbp, Svep1, Svop, Syce2, Sycp2, Sympk, Syn1, Syn2, Syndig1, Syndig1l, Syne2, Syne4, Synm, Synpo2, Sypl2, Syt1, Syt14, Syt16, Syt4, Syt7, Syt9, T2,
Taar4, Tac1, Tacr1, Tacr3, Taf1b, Tafa4, Tal2, Tamalin, Tank, Tarm1, Tas2r126, Tasp1, Tbc1d1, Tbc1d16, Tbx20, Tbx21, Tbx3, Tc2n, Tcaf2, Tcaim, Tceal1, Tdrd12, Tdrd5, Tdrd9, Tdrp,
Tead1, Teddm1a, Tekt1, Tektip1, Tenm4, Terc, Tex19.2, Tex46, Tfap2c, Tfcp2l1, Tfpi2, Tgfb3, Tgtp2, Thbs4, Themis, Thrsp, Thyn1, Tifab, Timp1, Timp2, Tjp2, Tk1, Tlcd1, Tlcd5, Tll2,
Tlr12, Tlr3, Tlr4, Tlr5, Tm7sf2, Tmc4, Tmc5, Tmc7, Tmeff1, Tmem100, Tmem108, Tmem117, Tmem126a, Tmem130, Tmem132c, Tmem144, Tmem145, Tmem176a, Tmem176b, Tmem178, Tmem179, Tmem184c, Tmem218, Tmem220, Tmem223,
Tmem232, Tmem235, Tmem237, Tmem25, Tmem38b, Tmem42, Tmem47, Tmem51, Tmem51os1, Tmem52, Tmem62, Tmem65, Tmem74, Tmem74b, Tmem9, Tmem98, Tmt1a, Tmt1b, Tnfaip6, Tnfaip8l3, Tnfrsf11b, Tnfrsf14, Tnfrsf17, Tnfrsf19, Tnfrsf22,
Tnfrsf4, Tnfsf13b, Tnfsf18, Tnip2, Tnk2os, Toe1, Tomm20l, Top6bl, Lcp1, Tpbpb, Tpd52l1, Tph1, Tph2, Trabd2b, Tradd, Trf, Trh, Trib1, Trim2, Trim21, Trim31, Trim54, Trim65, Trim67, Triobp,
Trip6, Triqk, Trmu, Trp53bp1, Trpa1, Trpc3, Trpm5, Trps1, Trpv4, Trub1, Tsc2, Tshr, Tspan11, Tspan15, Tspan18, Tspan3, Tspo2, Tspyl5, Ttc21b, Ttc22, Ttc27, Ttc28, Ttc38, Ttc8, Ttl,
Ttll11, Ttll13, Ttll6, Ttll7, Ttll9, Ttyh1, Tyro3, Ube2e2, Ubl3, Ubxn10, Ufsp1, Uggt2, Ugt1a6a, Ugt8a, Ulk4, Unc13b, Unc5a, Unc5b, Unc5d, Unc80, Uncx, Upk3bl, Urah, Urb2, Usp45,
Usp49, Vamp1, Vangl2, Vax1, Vgll2, Vill, Vim, Vpreb1b, Vsig10, Vstm2a, Vwa2, Vwa8, Wbscr25, Wdr17, Wdr31, Wdr35, Wdr59, Wdr81, Wdr82, Wdr86, Wdr93, Wfs1, Wiz, Wls, Wnt10b,
Wnt5a, Wnt5b, Wnt6, Wnt8a, Wrnip1, Wwc1, Xaf1, Xkr4, Xkr7, Xrcc1, Xtbd1, Yae1d1, Yes1, Ypel1, Ypel2, Zar1, Zbtb10, Zbtb3, Zbtb7c, Zbtb9, Zc2hc1a, Zc3h8, Zc3hav1l, Zcchc14, Zcchc18,
Zcwpw1, Zdbf2, Zdhhc2, Zdhhc3, Zfhx2, Zfp105, Zfp119b, Zfp12, Zfp13, Zfp2, Zfp239, Zfp28, Zfp280d, Zfp286, Zfp30, Zfp316, Zfp334, Zfp354b, Zfp365, Zfp37, Zfp382, Zfp385b, Zfp456, Zfp493, Zfp518b,
Zfp536, Zfp54, Zfp558, Zfp595, Zfp605, Zfp612, Zfp623, Zfp638, Zfp641, Zfp65, Zfp658, Zfp661, Zfp707, Zfp709, Zfp710, Zfp772, Zfp781b, Zfp788, Zfp804a, Zfp811, Zfp819, Zfp82, Zfp846, Zfp85os, Zfp867,
Zfp872, Zfp9, Zfp92, Zfp93, Zfp934, Zfp94, Zfp941, Zfp946, Zfp947, Zfp960, Zfp964, Zfp97, Zfp976, Zfp995, Zg16, Zkscan16, Zkscan17, Zkscan2, Zmynd15, Zpbp2, Zpld2, Zranb1, Zswim2, Zswim5, Zxdc,
Zyg11a
